# STK40 IDG kinase ARCHS4 coexpression

Organism: Homo sapiens
Source: Enrichr library ARCHS4 IDG Coexp
Set type: genes whose expression correlates most with the named gene across public RNA-seq samples
Resource: http://amp.pharm.mssm.edu/archs4

Genes (299):
CCR3, MAP2K3, ICAM3, HCK, ARHGAP9, RAB5C, RIN3, PTPRJ, PIK3CD, MBOAT7, MAP3K11, OR52K3P, TNFRSF1A, PIK3R5, GRN, MMP25, TYROBP, TNIP1, KCNQ1, NCF1C, PACSIN2, ARHGAP4, GNAI2, CEBPB, MOB3A,
NCF1, RP4-669L17.8, CHST15, OSCAR, PRMT2IP, GNB2, GLT1D1, UPF1, ZDHHC18, LFNG, PSTPIP1, PLEKHM2, NCF4, DYSF, SBNO2, FOXO4, CTDSP1, NPL, IL17RA, S1PR4, RNF166, CD4, PKN1, AP5B1, SIRPB2,
SLC15A3, VASP, PPM1M, FBRS, NADK, EVI2B, PREX1, XPO6, FCGR3B, MED25, PPP1R12C, RASSF2, AC018755.18, LILRB3, ALOX5, LSP1, AMPD2, TREM1, ABTB1, IL6R, GMIP, MSN, SIGLEC14, CSF3R, ADGRG3,
BCL3, ELL, FCGRT, RXRA, HRH2, FPR1, CXCR1, NCF1B, TGFB1, CSK, FCGR3A, SECTM1, KDM6B, ITGB2, HLA-E, PHC2, TSC22D4, DNM2, NINJ1, WAS, PPP1R9B, LILRA6, GRK2, WIPF1, LGALS9,
SLC45A4, ARHGAP45, ADGRE1, FRAT1, FPR2, PTAFR, SIPA1, CCR1, TNFRSF1B, R3HDM4, THEMIS2, CSNK1G2, GRB2, SIRPB1, CYBA, USF2, RP11-206L10.2, CCDC88B, ZNF316, SAP25, ZYX, ITGAX, RPS6KA1, EHD1, FGR,
FAM157A, FRAT2, WDTC1, TNFRSF10C, WDR81, CORO1A, COTL1, TREML3P, MYO1F, SLC43A2, MYD88, ZNF865, SNAI3, UNC93B1, HLA-C, GAA, ITM2B, EGLN2, FKBP8, IFI30, EFHD2, MGAT1, RAB35, HK3, OAZ1,
CEACAM3, TRAPPC14, SLC46A2, NLRC4, ADGRE5, TYMP, TLR2, TYK2, STXBP2, TWF2, TFE3, CSF2RB, STAT6, HLA-A, ARRB2, NFKB2, SIRPA, TLN1, NCF2, TCIRG1, BCL6, RELT, TLR8, PLEKHO2, DHX34,
CDC42SE1, TAGLN2, MAP3K3, MNDA, MAN2B1, SLC12A9, ARAP1, SH3BP1, ATG16L2, CXCR2, AQP9, LYN, ANXA11, FAM78A, MYO9B, CTSS, LLNLF-173C4.2, STX11, ZNF710, P2RY13, HLA-B, ABCD1, APBB1IP, ATP2A3, ABCA7,
MBD6, PBX2, ZBTB7B, C5AR1, ARHGEF2, KLF13, VSIR, ADAM8, SH3BP5L, CFP, HCAR2, YPEL3, IKBKG, FHOD1, SUN2, SIGLEC9, SHKBP1, SIGLEC5, CYTH1, PHOSPHO1, TNFAIP2, TNFRSF14, RGS19, CD300LB, AKNA,
NBEAL2, RASGRP4, SLC11A1, VAV1, LRP10, PLEKHO1, TLR4, RARA, ARHGAP30, CD68, LCP1, EHBP1L1, CYBC1, MAPKAPK2, FGD3, ADGRE3, ARHGAP27, NOD2, UNC13D, DENND4B, IMPDH1, CYTH4, PRKCD, GPSM3, LITAF,
OGFR, PPP6R1, FAM53B, DPEP2, PACS1, FERMT3, PXN, FFAR2, RAB43, HCLS1, ADGRE2, GRK6, PROK2, PLCB2, SH3BP2, STAT5B, DCAF15, ARHGEF1, PSAP, RGS14, RNPEPL1, JAML, LILRA1, TRIM25, C19orf38,
LRRC25, RASSF5, RHOG, MSRB1, MED15, LILRB2, FLOT2, TMEM140, LAPTM5, PILRA, SLC6A6, MPEG1, NFAM1, RNF19B, TMEM127, LRCH4, DOK3, RAPGEF1, FMNL1, SMAP2, TFEB, PPP1R18, PTPN6, TOM1
